Organism: Homo sapiens
Source: Alliance of Genome Resources disease annotations
Evidence codes: IAGP association of genotype and phenotype

Associated genes (1):
- TRPM4 (transient receptor potential cation channel subfamily M member 4): implicated, IAGP

Disease: progressive familial heart block type IB
A progressive familial heart block characterized by that has material basis in heterozygous mutation in the TRPM4 gene on chromosome 19q13.
Identifier: DOID:0111076
Synonyms: PFHB1B; PFHBIB; progressive familial heart block type 1B
Parent terms: is a autosomal dominant disease; is a Progressive Familial Heart Block Type I
